MP_INCREASED_CIRCULATING_CITRULLINE_LEVEL
Mus musculus, MSigDB 2026.2.Mm, Mammalian Phenotype Ontology

increase in the amount per unit of blood of citrulline

Exact source: MP:0020836

Members (5):
Bcs1l, Ass1, Agxt2, Arg1, Asl
